microRNA: mmu-miR-130b-3p
Species: Mus musculus
Database: DIANA-TarBase v9

Targets supported by HITS-CLIP (2984):
1600012H06Rik, 1700066M21Rik, 2310030G06Rik, 2410004B18Rik, 2510009E07Rik, 3830403N18Rik, 6030458C11Rik, 9530068E07Rik, 9930111J21Rik2, Aak1, Aars1, Abca1, Abca5, Abcb7, Abcc1, Abcc5, Abcd1, Abcf3, Abhd13, Abhd17b, Abhd17c, Abhd2, Abhd3, Abhd4, Abi1,
Abi2, Abl1, Abl2, Ablim1, Ablim3, Abraxas2, Acad9, Acads, Acadsb, Acap2, Acbd3, Acbd5, Acin1, Aco2, Acot13, Acp2, Acsl1, Acsl3, Acsl4, Actn4, Actr10, Acvr1, Acvr2a, Adam10, Adam12,
Adam15, Adam17, Adam19, Adam1a, Adam9, Adamts1, Adamts5, Adamts6, Adamtsl3, Adar, Adarb1, Adcy6, Adcy7, Adcy9, Add1, Adgre1, Adgre5, Adgrg1, Adgrl1, Adgrl2, Adgrl3, Adh5, Adi1, Adipor1, Adipor2,
Adissp, Adnp, Adra1a, Adrb2, Adss1, Adss2, Afdn, Aff1, Aff4, Agap1, Agfg1, Aggf1, Agl, Ago1, Ago2, Ago3, Agpat3, Agpat5, Agrn, Agtpbp1, Ahcyl1, Ahcyl2, Ahdc1, Ahnak, Ahnak2,
Ahr, Ahrr, AI837181, Aida, Aip, Ak4, Akap1, Akap10, Akap11, Akap13, Akap6, Akap9, Akirin2, Akr1a1, Akt1, Aktip, Alcam, Aldh1l2, Alg10, Alkbh5, Ambra1, Ammecr1, Ammecr1l, Amn1, Amot,
Amotl1, Amotl2, Ampd3, Amz2, Anapc1, Anapc11, Anapc2, Anapc4, Anapc5, Anapc7, Angel2, Angpt1, Angptl2, Ank, Ank3, Ankfy1, Ankhd1, Ankib1, Ankrd10, Ankrd12, Ankrd17, Ankrd44, Ankrd52, Anln, Antxr2,
Anxa2, Anxa4, Anxa7, Aopep, Ap1ar, Ap1b1, Ap1g1, Ap1s2, Ap2a2, Ap2b1, Ap3b1, Ap3d1, Ap3s1, Ap3s2, Ap5b1, Apaf1, Apbb1ip, Apbb2, Apc, Api5, Apobec2, Apoe, App, Appbp2, Appl1,
Appl2, Arcn1, Arel1, Arf1, Arf3, Arf4, Arf6, Arfgap1, Arfgef1, Arhgap1, Arhgap11a, Arhgap12, Arhgap24, Arhgap26, Arhgap32, Arhgap35, Arhgap42, Arhgap5, Arhgdia, Arhgef11, Arhgef18, Arhgef2, Arhgef3, Arid1a, Arid1b,
Arid2, Arid4a, Arid4b, Arid5b, Ark2c, Ark2n, Arl15, Arl4c, Arl5a, Arl5b, Arl6ip1, Arl6ip5, Arl6ip6, Arl8b, Armcx4, Arpc1a, Arpp19, Arpp21, Arrb1, Arrdc3, Asah2, Asap1, Asb3, Asb5, Ascc3,
Ash1l, Asph, Aspm, Asxl1, Asxl2, Atad2, Atad2b, Atf2, Atf6, Atf6b, Atf7, Atf7ip, Atg14, Atg16l1, Atg4c, Atic, Atl3, Atmin, Atn1, Atosb, Atp11a, Atp11b, Atp13a3, Atp1b1, Atp1b3,
Atp2a2, Atp2b1, Atp5f1c, Atp5f1d, Atp6ap2, Atp6v0a2, Atp6v0e, Atp6v1a, Atp6v1b2, Atp6v1h, Atp8b2, Atr, Atrn, Atrx, Atxn1, Atxn1l, Atxn2, Atxn3, Atxn7l1, Atxn7l3b, AU040320, Axin1, Axl, Azin1, B230219D22Rik,
B3gnt2, B4galt2, B4galt5, Babam2, Bach1, Bag2, Bahcc1, Bahd1, Baiap2, Bap1, Bax, Baz1b, Baz2a, Baz2b, Bbc3, Bbs5, Bbx, BC004004, BC005537, BC031181, Bcam, Bckdk, Bcl2l13, Bcl2l2, Bcl6,
Bcl7a, Bcl9l, Bclaf1, Bclaf3, Bdp1, Becn1, Bet1l, Bfar, Bgn, Bhlhe40, Bicc1, Bicd2, Birc6, Blcap, Bltp1, Bltp2, Bltp3b, Bmf, Bmi1, Bmp1, Bmp2k, Bmper, Bmpr1a, Bmpr2, Bms1,
Bnip2, Bod1l, Bop1, Bptf, Brap, Brd10, Brd4, Brd7, Brd9, Bri3bp, Brinp3, Brms1l, Brpf1, Brwd1, Brwd3, Btaf1, Btbd3, Btbd7, Btbd8, Btg1, Bysl, Bzw1, C1galt1, C1qtnf3, C1qtnf6,
Ca13, Caap1, Cacfd1, Cacna1s, Cacna2d1, Cacul1, Calcrl, Cald1, Calm1, Calm2, Calu, Camk1d, Camk2d, Camk2g, Camk2n1, Camkk2, Caml, Camsap2, Cand1, Cant1, Canx, Cap1, Cap2, Capn15, Capns1,
Caprin1, Capza2, Capzb, Casc3, Casd1, Casp2, Casq2, Cast, Castor2, Cav1, Cavin1, Cbfa2t2, Cbfb, Cbl, Cblb, Ccar1, Ccdc141, Ccdc166, Ccdc47, Ccdc50, Ccdc6, Ccdc71, Ccdc71l, Ccdc8, Ccdc80,
Ccdc88a, Ccdc93, Ccm2, Ccn2, Ccna2, Ccnc, Ccnd2, Ccnd3, Ccng1, Ccng2, Ccni, Ccnt1, Ccnt2, Cct3, Cct4, Cct5, Cd151, Cd164, Cd180, Cd200, Cd274, Cd2ap, Cd44, Cd81, Cdc14a,
Cdc16, Cdc25a, Cdc25b, Cdc27, Cdc40, Cdc42, Cdc42bpa, Cdc42se2, Cdc50a, Cdc73, Cdh15, Cdh2, Cdk14, Cdk16, Cdk17, Cdk18, Cdk19, Cdk4, Cdk5r1, Cdk5rap2, Cdk6, Cdk7, Cdk8, Cdkn1a, Cdkn1b,
Cdon, Cds2, Cebpd, Cebpz, Celf1, Celf2, Cenpb, Cenpf, Cenpx, Cep120, Cep192, Cep295, Cep350, Cep43, Cep55, Cep57, Cep85, Cep97, Cers2, Cers5, Cers6, Cert1, Cfap20, Cfl1, Cflar,
Cfp, Cggbp1, Cgrrf1, Chac1, Chchd4, Chd1, Chd2, Chd3, Chd4, Chd7, Chd8, Chd9, Chfr, Chic2, Chmp3, Chmp4b, Chrng, Chst1, Chst11, Chtf8, Chuk, Cic, Cip2a, Cisd2, Cit,
Cited2, Ciz1, Ckap5, Clasp1, Clasp2, Clcf1, Clcn5, Clcn6, Cldnd1, Clec12a, Clint1, Clip1, Clk1, Cln5, Cln6, Cln8, Clock, Clptm1, Clstn1, Clta, Cltc, Cluh, Cmklr1, Cmpk1, Cmtm3,
Cmtm4, Cmtm6, Cmtr1, Cnbp, Cnep1r1, Cnih1, Cnih4, Cnn2, Cnot1, Cnot11, Cnot12, Cnot3, Cnot4, Cnot6, Cnot6l, Cnot7, Cnr1, Cnst, Coa5, Col12a1, Col18a1, Col1a1, Col1a2, Col4a1, Col5a1,
Col5a3, Col6a2, Col6a3, Commd1, Commd10, Copa, Copb1, Copg1, Cops4, Cops5, Cops8, Copz2, Coq9, Coro2b, Coro6, Cotl1, Cpd, Cpeb1, Cpeb2, Cpeb3, Cpeb4, Cplx2, Cpox, Cpsf1, Cpsf2,
Cpsf3, Cpsf6, Cptp, Cramp1, Crat, Creb1, Creb3l2, Creb5, Crebbp, Crebrf, Crebzf, Crem, Crip2, Crk, Crkl, Crlf3, Crls1, Crnkl1, Crtc1, Cry2, Csde1, Cse1l, Csf1, Csf1r, Csgalnact2,
Csk, Csnk1a1, Csnk1g1, Csnk2a1, Csnk2a2, Cspg4, Cstf2, Cstf3, Ctbp1, Ctbp2, Ctc1, Ctcf, Ctdsp2, Ctnna1, Ctnnb1, Ctnnd1, Ctr9, Ctsa, Ctsb, Ctsc, Ctsz, Cttn, Cttnbp2nl, Cul1, Cul3,
Cul7, Cux1, Cxcl10, Cxcl12, Cxcl14, Cxxc5, Cyb5d2, Cyb5r4, Cybb, Cyld, Cyrib, D5Ertd579e, D8Ertd738e, Daam1, Dab2, Dag1, Dagla, Dapk3, Dazap2, Dcaf1, Dcaf10, Dcaf6, Dcaf7, Dcaf8, Dcbld1,
Dclk1, Dcp1a, Dcp2, Dcph1, Dctn4, Dctn6, Dcun1d4, Ddb1, Ddhd2, Ddi2, Ddost, Ddx23, Ddx39b, Ddx3x, Ddx42, Ddx5, Ddx6, Ddx60, Degs1, Dennd10, Dennd1b, Dennd4b, Dennd5a, Dennd5b, Dennd6a,
Deptor, Derl2, Desi2, Dexi, Dgka, Dhcr24, Dhrs3, Dhx15, Dhx36, Dhx40, Dhx9, Diaph1, Diaph3, Dicer1, Dido1, Dip2a, Dip2c, Dlc1, Dlg1, Dlg5, Dlgap4, Dll1, Dlst, Dmpk, Dmrta2,
Dmtf1, Dnaaf9, Dnaja1, Dnaja4, Dnajb1, Dnajb11, Dnajb14, Dnajb6, Dnajc10, Dnajc11, Dnajc13, Dnajc16, Dnajc21, Dnajc3, Dnajc8, Dnal1, Dnm2, Dnmt1, Dnmt3a, Dock11, Dock7, Dok7, Dot1l, Dph6, Dpp8,
Dram2, Dse, Dsel, Dst, Dstyk, Dtna, Dtx3l, Dtx4, Dusp1, Dusp11, Dusp18, Dusp6, Dusp7, Dync1h1, Dync1i2, Dync1li1, Dync1li2, Dynll1, Dynll2, Dyrk1a, Dysf, E2f2, E2f3, E2f7, Ebag9,
Ebf3, Ech1, Echs1, Ecpas, Edem1, Edem3, Edn1, Eea1, Eef1a1, Eef1b2, Eef2, Eef2k, Eeig1, Eeig2, Eepd1, Efcab14, Efnb2, Efr3a, Egln3, Egr3, Ehbp1, Ehbp1l1, Ehmt1, Eif2a, Eif2ak1,
Eif2b1, Eif3g, Eif3l, Eif4b, Eif4g2, Eif4g3, Eif4h, Eif5, Eif5b, Elavl1, Elf1, Elf2, Elf4, Elk3, Elk4, Ell2, Elmo1, Elmod2, Eloa, Eloc, Elovl6, Elp1, Emc10, Emc7, Eml4,
Emp1, Enah, Endod1, Enho, Eno1, Eno3, Enpp1, Enpp4, Ensa, Eny2, Eogt, Ep300, Ep400, Epb41, Epb41l2, Epb41l5, Epc2, Epha4, Ephb4, Epn2, Eprs1, Eps15, Eps15l1, Erap1, Erbb3,
Erbin, Erc1, Ereg, Ergic1, Erlec1, Erlin2, Ermp1, Ern1, Ero1a, Errfi1, Esd, Esyt2, Etf1, Etfdh, Ethe1, Etnk1, Ets1, Evi5, Exd2, Exo1, Exoc1, Exoc2, Exoc3, Exoc5, Exoc6b,
Exosc8, Extl3, Eya3, Ezh1, F2r, Fads3, Fam107b, Fam114a1, Fam120b, Fam135a, Fam193a, Fam193b, Fam199x, Fam20b, Fam32a, Fam43a, Fam53b, Fam78a, Fam89b, Fam8a1, Fam91a1, Fancb, Far1, Farsa, Fasn,
Fastk, Fastkd2, Fat1, Fat3, Fbn1, Fbrsl1, Fbxl17, Fbxl19, Fbxl20, Fbxo11, Fbxo28, Fbxo3, Fbxo30, Fbxo33, Fbxo38, Fbxo45, Fbxo8, Fbxw11, Fbxw7, Fbxw8, Fcho2, Fem1b, Fem1c, Fer, Fgfr1,
Fgl2, Ficd, Fkbp10, Fkbp1a, Fkbp2, Fkbp4, Fkbp9, Fktn, Flii, Flna, Flnb, Flnc, Flot2, Fmn1, Fmnl1, Fmnl2, Fmnl3, Fmo1, Fmr1, Fn1, Fnbp1, Fnbp1l, Fndc1, Fndc3a, Fndc3b,
Fnip1, Fnip2, Fntb, Fosl2, Foxf2, Foxj2, Foxj3, Foxn2, Foxo1, Foxp1, Frk, Frmd4a, Frmd6, Frmpd1, Frrs1, Frs2, Fry, Fryl, Fst, Fstl1, Fubp1, Fubp3, Fundc1, Furin, Fus,
Fxr2, Fyn, Fzd3, Fzd5, Fzd7, Fzd8, G0s2, Gabarap, Gabarapl1, Gabbr1, Gabpb2, Gadd45a, Gadd45b, Gadd45g, Galc, Galk1, Galnt2, Galnt7, Gamt, Gapvd1, Gars1, Gas2l3, Gas7, Gatad2b, Gatd3a,
Gbe1, Gbf1, Gcc2, Gcfc2, Gcnt4, Gda, Gdi1, Gdi2, Gdnf, Get4, Gfpt1, Gfra2, Gga1, Gga2, Gga3, Ggcx, Ggnbp2, Ghitm, Gigyf1, Gigyf2, Gimap3, Ginm1, Git1, Git2, Glcci1,
Glg1, Gli3, Glipr2, Glis2, Gls, Gltp, Glud1, Glul, Glyr1, Gm10521, Gm20503, Gm20604, Gm49368, Gm7072, Gmfb, Gmppa, Gmps, Gna11, Gna12, Gnao1, Gnaq, Gnb1, Gnb2, Gne, Gnl3,
Gnpat, Gnpnat1, Gns, Golga1, Golga2, Golga4, Golgb1, Golt1b, Gon4l, Gopc, Gorasp2, Gosr1, Got1, Gpam, Gpc1, Gpcpd1, Gpd2, Gphn, Gphr, Gpnmb, Gpr107, Gpr108, Gpr146, Gpr20, Gpr65,
Gprc5b, Gprin3, Gpt, Gpt2, Gramd1b, Grb2, Grina, Grk2, Grk6, Grn, Grtp1, Gsdmd, Gse1, Gsk3b, Gskip, Gspt1, Gstcd, Gtf2a1, Gtf2a2, Gtf2h2, Gtf3c1, Gtf3c4, Gtpbp4, Gulp1, Gyg1,
H13, H2-D1, H6pd, Habp4, Hacd3, Hace1, Hars2, Hat1, Hbegf, Hbs1l, Hcfc1, Hcfc2, Hcls1, Hdac7, Hddc3, Hdlbp, Heatr5a, Heatr5b, Heca, Hectd1, Hectd2, Hectd4, Hecw2, Heg1, Helz,
Herc1, Herc2, Herc3, Herpud2, Hes1, Hgsnat, Hif1a, Hif1an, Hint2, Hip1, Hipk1, Hipk2, Hipk3, Hira, Hivep2, Hjv, Hk3, Hmg20a, Hmgb2, Hmgcr, Hnrnpa1, Hnrnpa2b1, Hnrnpc, Hnrnpd, Hnrnpdl,
Hnrnpk, Hnrnpl, Hnrnpll, Hnrnpm, Hnrnpu, Hnrnpul1, Hnrnpul2, Homer1, Hook3, Hoxa5, Hoxc10, Hoxc11, Hoxc5, Hp1bp3, Hrc, Hs2st1, Hs6st1, Hsd17b10, Hsp90aa1, Hspa1b, Hspa4, Hspa4l, Hspa5, Hspd1, Hspg2,
Htatsf1, Htr1b, Htra1, Htra2, Htra3, Htt, Huwe1, Hycc1, Hycc2, Hyou1, Iars2, Ice1, Idh1, Idh3b, Idh3g, Ier3ip1, Iffo2, Ifnar1, Ifnar2, Ifrd2, Ift57, Igdcc4, Igf1, Igf1r, Igf2r,
Igip, Igsf8, Ikbip, Ikzf1, Ikzf2, Ikzf5, Il10rb, Il12a, Il13ra1, Il1r1, Il4ra, Il6st, Ilk, Immt, Impdh1, Inafm2, Inf2, Ing3, Ing5, Inhba, Ino80, Ino80d, Inpp4b, Inpp5d, Inppl1,
Insig1, Insig2, Ints12, Ints13, Ints3, Ints9, Ip6k1, Ipo11, Ipo7, Ipo8, Ippk, Iqgap1, Iqsec1, Iqsec2, Irak4, Ireb2, Irf1, Irf2bp2, Irx3, Isg20l2, Ist1, Itch, Itga4, Itgav, Itgb2,
Itgb3, Itgb5, Itgb6, Itpr3, Itprip, Itsn2, Ivns1abp, Jade1, Jade2, Jak1, Jam2, Jarid2, Jcad, Jkamp, Jmjd1c, Jmy, Jph1, Kalrn, Kansl1, Kansl1l, Kars1, Kat2b, Kat6a, Kat6b, Katnal1,
Katnbl1, Kbtbd2, Kcnj2, Kcnn4, Kctd11, Kctd20, Kctd5, Kctd9, Kdelr1, Kdelr3, Kdm2a, Kdm3b, Kdm4a, Kdm4b, Kdm4c, Kdm5a, Kdm5b, Kdm5c, Kdm6a, Kdm6b, Kdm7a, Kdsr, Kidins220, Kif1b, Kif20a,
Kif21b, Kif26b, Kifap3, Kin, Klc1, Klf10, Klf11, Klf13, Klf3, Klf4, Klf5, Klf6, Klf7, Klf9, Klhdc8a, Klhl12, Klhl15, Klhl18, Klhl2, Klhl20, Klhl22, Klhl24, Klhl25, Klhl28, Klhl42,
Klhl5, Klhl8, Klhl9, Kmt2b, Kmt2c, Kmt2d, Kmt2e, Kmt5b, Kpna1, Kpna4, Kpna6, Kpnb1, Kras, Kremen1, Krit1, Ksr1, L3mbtl3, Lamb1, Lamp1, Lamp2, Laptm4a, Large1, Larp1, Larp4, Larp4b,
Lars1, Lats1, Lbh, Lclat1, Lcor, Lcorl, Ldah, Ldlr, Ldlrad4, Leprotl1, Lgals3, Lgals8, Lgr4, Lhfpl2, Lifr, Lima1, Limk1, Lims1, Lin7c, Llgl1, Llgl2, Lman2l, Lmbr1l, Lmbrd2, Lmln,
Lmna, Lmnb1, Lmtk2, Lnpep, Lnpk, Lonp2, Lonrf1, Lox, Loxl3, Lpcat3, Lpgat1, Lpin1, Lpin2, Lpp, Lrba, Lrch3, Lrch4, Lrig1, Lrig3, Lrp1, Lrp10, Lrp4, Lrp6, Lrp8, Lrpprc,
Lrrc1, Lrrc17, Lrrc40, Lrrc41, Lrrc57, Lrrc58, Lrrc8a, Lrrc8b, Lrrc8d, Lrrcc1, Lrrfip1, Lrrk1, Lsm14a, Lsm14b, Ltbp1, LTO1, Luc7l3, Luzp1, Lyl1, Lynx1, Lypla1, M6pr, Macf1, Macir, Macroh2a1,
Maf, Maf1, Mafb, Magt1, Maml1, Maml2, Man1a2, Man1c1, Map1a, Map1lc3b, Map2k7, Map3k2, Map3k20, Map3k8, Map3k9, Map4, Map4k4, Map4k5, Mapk1, Mapk14, Mapk6, Mapk8, Mapkap1, Mapre3, Marchf2,
Marchf7, Marchf8, Marcksl1, Mark2, Mark3, Mars1, Mast2, Mast4, Mastl, Mat2b, Matn2, Matr3, Max, Maz, Mbd1, Mbd5, Mbd6, Mbip, Mbnl1, Mbnl2, Mbp, Mbtd1, Mbtps2, Mcc, Mcl1,
Mcm3ap, Mcm6, Mcm7, Mcur1, Mdfic, Mdh1, Mdm2, Mdm4, Mdn1, Mecp2, Med1, Med12, Med13, Med13l, Med14, Med16, Med21, Med7, Medag, Mef2a, Mef2c, Mef2d, Megf10, Megf8, Memo1,
Mepce, Mest, Met, Mettl16, Mex3a, Mex3b, Mex3c, Mex3d, Mfap3, Mfap3l, Mfhas1, Mfn2, Mfsd12, Mfsd2a, Mga, Mgat1, Mgat2, Mgat3, Mgp, Mib1, Mib2, Mical1, Micos10, Mid1ip1, Mief1,
Mier2, Mier3, Mindy2, Mink1, Mis12, Mis18bp1, Mitf, Mkln1, Mknk1, Mkrn1, Mlec, Mllt1, Mmd, Mmgt1, Mmp15, Mmp2, Mms19, Mnt, Mob1a, Mob1b, Mogs, Mon2, Mosmo, Mpdz, Mpeg1,
Mphosph8, Mprip, Mrgbp, Mrpl10, Mrpl13, Mrps2, Mrps31, Mrtfa, Mrtfb, Msi2, Msl1, Msl2, Msn, Msrb3, mt-Cytb, mt-Nd5, Mta1, Mtcl1, Mtdh, Mtf2, Mtfr1l, Mthfr, Mtmr12, Mtmr6, Mtr,
Mtrr, Mtss1, Mtx2, Mtx3, Musk, Mvp, Mxi1, Myadm, Mybl1, Myc, Mycbp2, Mycl, Myh1, Myh10, Myh3, Myl12b, Mylip, Mylk, Myo10, Myo1e, Myo1f, Myo5a, Myo9a, Myo9b, Myod1,
Myof, Myog, Myom2, N4bp1, N4bp2, Naa15, Naa25, Naa30, Naa38, Naa50, Naa60, Nab2, Nacc2, Nagk, Nampt, Nap1l1, Nap1l4, Nav1, Nav2, Nbdy, Nbea, Nbeal1, Nbeal2, Ncam1, Ncbp1,
Ncdn, Nceh1, Nck1, Nck2, Nckap1, Nckap1l, Nckap5l, Ncoa1, Ncoa2, Ncoa3, Ncor1, Ncor2, Nde1, Ndst1, Ndst2, Ndufa10, Ndufs1, Ndufs7, Ndufs8, Ndufv1, Neb, Necap1, Nectin2, Nedd4, Nedd9,
Nek6, Nek7, Nek9, Nemf, Nemp1, Neo1, Net1, Nf1, Nfat5, Nfatc3, Nfib, Nfic, Nfkbia, Nfkbiz, Nfxl1, Nfya, Nfyc, Ngly1, Nhs, Nid2, Nin, Nipa2, Nipbl, Nisch, Nkain1,
Nkiras1, Nktr, Nlk, Nme1, Nme4, Nmt1, Nmt2, Noc2l, Noct, Nod1, Nono, Notch1, Notch2, Npat, Npepps, Npnt, Nptn, Nr1d1, Nr1d2, Nr2c2, Nr3c1, Nr6a1, Nrarp, Nras, Nrbp1,
Nrdc, Nrf1, Nrp2, Nsd1, Nsd2, Nsd3, Nt5c2, Nt5dc2, Nuak1, Nucks1, Nudcd1, Nudt4, Nufip2, Numa1, Nup107, Nup153, Nup155, Nup205, Nup37, Nup50, Nup62, Nup88, Nup98, Nus1, Oas1a,
Oasl2, Oat, Obscn, Ociad1, Odc1, Odr4, Oga, Ogdh, Ogfod1, Ogfr, Ogt, Olfm1, Olfml3, Omd, Opa1, Orc3, Orc4, Ormdl1, Osbpl11, Osbpl3, Osgin2, Osmr, Ostf1, Ostm1, Otog,
Otud1, Otud4, Otud7b, Oxct1, Oxsr1, P3h4, P4ha2, Pacs2, Pafah1b1, Pafah1b2, Pag1, Paip2, Pak1, Pak3, Pakap, Pald1, Palld, Pals1, Pam, Pan3, Pank3, Papola, Papss1, Pard3, Parg,
Parp1, Parp3, Parvb, Patl1, Paxip1, Pbk, Pbrm1, Pbx1, Pbx2, Pbxip1, Pcca, Pcdh7, Pcdhga12, Pcf11, Pcgf3, Pcgf5, Pcgf6, Pcm1, Pcmtd1, Pcmtd2, Pcnx1, Pcnx3, Pcnx4, Pcolce, Pcyox1,
Pcyt1a, Pdcd6ip, Pde2a, Pde3b, Pde4b, Pde4dip, Pde5a, Pde7a, Pdgfa, Pdgfb, Pdgfc, Pdgfrl, Pdhb, Pdhx, Pdia3, Pdik1l, Pdk1, Pdlim3, Pds5a, Pds5b, Pdzd11, Pdzd8, Pea15a, Peak1, Peg10,
Peg3, Pelp1, Per3, Pes1, Pex11a, Pex19, Pex2, Pex5, Pfkp, Pgap1, Pgm1, Pgp, Pgs1, Phax, Phc2, Phc3, Phf12, Phf14, Phf19, Phf2, Phf20, Phf21a, Phf3, Phip, Phka2,
Phkb, Phlda1, Phldb1, Phlpp2, Phrf1, Pi15, Pi4k2a, Pi4k2b, Pias1, Pias2, Picalm, Pid1, Piezo1, Pigc, Pigh, Pigk, Pigm, Pign, Pigq, Pigu, Pigw, Pik3c2a, Pik3ca, Pik3cb, Pikfyve,
Pip4p1, Pip4p2, Pirb, Pja2, Pkd1, Pkd2, Pkdcc, Pkia, Pkm, Pkn2, Pla2g15, Pla2g4a, Plaa, Plagl2, Plat, Plau, Plcb4, Pld3, Plec, Plek, Plekha5, Plekhf2, Plekhg5, Plekhh1, Plekhm3,
Plk2, Plk3, Plod2, Plpbp, Plpp1, Plpp5, Pls3, Plscr3, Pltp, Plxna1, Plxnb2, Pml, Pmpca, Pmpcb, Pnisr, Pno1, Pnp, Pnpla6, Pnpla8, Poglut2, Poglut3, Pogz, Pola1, Poldip2, Pole,
Pole3, Polr1a, Polr2a, Polr3f, Pom121, Pon2, Pou2f1, Ppfibp1, Ppig, Ppip5k2, Ppm1a, Ppm1b, Ppm1g, Ppme1, Ppp1r12a, Ppp1r2, Ppp1r7, Ppp1r9b, Ppp2ca, Ppp2r1a, Ppp3ca, Ppp3cb, Ppp4r2, Ppp4r3a, Ppp4r3b,
Ppp6c, Ppp6r3, Ppt2, Pptc7, Pqbp1, Prdm15, Prdm4, Prdx1, Preb, Prkaa1, Prkaca, Prkacb, Prkar1a, Prkar2a, Prkci, Prkd3, Prmt2ip, Prnp, Pros1, Proser1, Prpf38b, Prpf39, Prpf40a, Prpf4b, Prpf8,
Prr14l, Prrc1, Prrc2a, Prrc2b, Prrc2c, Prrt2, Prrx1, Prune2, Psd3, Psen1, Psmb4, Psmc1, Psmc3, Psmc6, Psmd1, Psmd11, Psmd13, Psmd2, Psmd4, Psme2b, Psme4, Pstk, Pstpip1, Pstpip2, Ptar1,
Ptbp3, Ptcd3, Ptdss2, Pten, Ptgfrn, Ptgr3, Ptgs2, Ptp4a2, Ptpn1, Ptpn12, Ptpn14, Ptpn2, Ptpn3, Ptpn4, Ptprd, Ptpre, Ptprf, Ptprg, Ptprs, Puf60, Pum1, Pum2, Pura, Purb, Pus1,
Pvr, Pxdn, Pxylp1, Pygm, Qars1, Qki, Qrich1, Qser1, R3hcc1l, R3hdm2, Rab10, Rab11a, Rab14, Rab18, Rab1a, Rab1b, Rab24, Rab2a, Rab2b, Rab31, Rab34, Rab35, Rab3gap1, Rab3gap2, Rab3il1,
Rab40c, Rab5c, Rab6a, Rab8b, Rabac1, Rack1, Rad54l2, Raf1, Rai1, Ralgapa1, Ralgapa2, Ralgapb, Raly, Ran, Ranbp2, Ranbp9, Rap1a, Rap1b, Rap2a, Rap2c, Rapgef2, Rapgef6, Raph1, Rarg, Rars1,
Rasa1, Rasa2, Rasa3, Rasal2, Rassf1, Rassf2, Rassf4, Raver1, Rb1, Rb1cc1, Rbbp4, Rbbp6, Rbm12, Rbm15, Rbm20, Rbm24, Rbm26, Rbm27, Rbm28, Rbm33, Rbm38, Rbm39, Rbm4, Rbm47, Rbm5,
Rbms1, Rbpj, Rbsn, Rc3h1, Rc3h2, Rcbtb2, Rcc2, Rce1, Rcn2, Rdh13, Rdx, Reck, Reep3, Rela, Relch, Renbp, Resf1, Rest, Retreg2, Retreg3, Rev3l, Rfx5, Rfx7, Rgma, Rgmb,
Rgs2, Rhbdd1, Rhno1, Rhobtb1, Rhoq, Rhot1, Rhot2, Ric1, Rictor, Rif1, Rigi, Rin2, Riox1, Ripk1, Ripk2, Ripor1, Rlf, Rlim, Rmnd5a, Rmnd5b, Rnase4, Rnf10, Rnf103, Rnf11, Rnf111,
Rnf130, Rnf138, Rnf139, Rnf14, Rnf149, Rnf150, Rnf157, Rnf180, Rnf181, Rnf19a, Rnf2, Rnf20, Rnf213, Rnf216, Rnf217, Rnf24, Rnf38, Rnf44, Rnf6, Rnpc3, Rnpep, Rnpepl1, Ro60, Rock2, Rp2,
Rplp0, Rprd2, Rps20, Rps26, Rps5, Rps6ka3, Rps6kb1, Rragc, Rragd, Rras, Rreb1, Rrm1, Rrn3, Rsf1, Rspry1, Rsrc2, Rsrp1, Rsu1, Rtca, Rtkn, Rtn2, Rtn3, Rtn4, Rundc1, Runx1,
Runx2, Ryk, Ryr1, Sacm1l, Sacs, Samd4, Samd4b, Samd8, Samtor, Sap130, Sar1a, Sars1, Sash1, Sat1, Sbno1, Sbno2, Scaf11, Scaf4, Scarb1, Scarb2, Sccpdh, Scd1, Scd2, Scml4, Scn4a,
Scn5a, Scx, Sdc4, Sdha, Sdhc, Sec16b, Sec23b, Sec24a, Sec24c, Sec24d, Sec61a2, Seh1l, Sel1l, Selenop, Selenos, Sema3d, Sema4b, Sema4d, Sema6a, Sema6d, Sema7a, Senp2, Senp3, Senp5, Senp6,
Senp7, Septin10, Septin11, Septin2, Septin7, Septin8, Serbp1, Serp1, Sertad2, Sesn1, Sesn2, Sesn3, Setd1a, Setd1b, Setd2, Setd3, Setd5, Setdb1, Setx, Sf1, Sf3b3, Sfpq, Sft2d2, Sfxn3, Sgcb,
Sgcg, Sgk1, Sgms1, Sgms2, Sgpl1, Sgpp1, Sh3bgrl, Sh3d19, Sh3pxd2a, Sh3pxd2b, Sh3rf1, Shc1, Shisa5, Shprh, Sidt2, Siglec1, Sigmar1, Sik2, Sik3, Sike1, Sil1, Simc1, Sipa1, Sir2l1, Sirpa,
Sirt7, Six4, Skap2, Ski, Skic8, Skil, Skp1, Slain2, Slc10a3, Slc12a2, Slc18b1, Slc19a2, Slc1a4, Slc1a5, Slc20a1, Slc23a2, Slc25a1, Slc25a12, Slc25a24, Slc25a26, Slc25a32, Slc25a36, Slc25a39, Slc25a42, Slc25a44,
Slc25a46, Slc25a5, Slc26a2, Slc29a1, Slc29a3, Slc30a1, Slc30a4, Slc30a6, Slc30a7, Slc30a9, Slc35a2, Slc35a4, Slc35b1, Slc35b2, Slc35b4, Slc37a2, Slc38a2, Slc38a7, Slc39a10, Slc39a9, Slc40a1, Slc41a2, Slc44a1, Slc44a2, Slc4a1ap,
Slc4a2, Slc4a7, Slc5a3, Slc6a6, Slc6a8, Slc6a9, Slc71a2, Slc72a1, Slc7a2, Slc7a8, Slc9a6, Slc9a8, Slco4a1, Slf1, Slf2, Slirp, Slk, Slmap, Sltm, Smad1, Smad4, Smad7, Smarca2, Smarcad1, Smarcc2,
Smarcd1, Smarcd2, Smc1a, Smc4, Smchd1, Smcr8, Smg1, Smim15, Smim30, Smim7, Smoc2, Smu1, Smug1, Smurf2, Smyd1, Snai1, Snap23, Snip1, Snrnp70, Snrpb, Snta1, Sntb2, Snx10, Snx13, Snx17,
Snx18, Snx4, Snx5, Snx7, Snx9, Soat1, Sobp, Socs2, Socs4, Socs5, Socs6, Socs7, Son, Sorcs2, Sos1, Sos2, Sox11, Sox9, Sp1, Sp100, Sp2, Sp3, Spacdr, Spag9, Sparc,
Spart, Spcs3, Speg, Spen, Spin4, Spindoc, Spop, Spopl, Spp1, Sppl2a, Sppl3, Spred1, Spry4, Sptan1, Sptbn1, Sptlc1, Srcap, Srebf1, Srebf2, Srek1, Srgap2, Srp54c, Srp68, Srp72, Srpk1,
Srpx2, Srrm2, Srrt, Srsf1, Srsf11, Srsf2, Srsf3, Srsf6, Ssbp2, Ssh1, Ssh2, Sspn, Ssu72, Ssx2ip, St13, St3gal5, St6galnac4, St7l, St8sia4, Stac3, Stag1, Stag2, Stam, Stam2, Stard13,
Stard3nl, Stard9, Stat2, Stau1, Stbd1, Stc1, Stil, Stim2, Stk10, Stk11ip, Stk17b, Stk25, Stk35, Stk38l, Stk4, Stk40, Stom, Stradb, Strip1, Strn3, Stt3a, Stt3b, Stx16, Stx7, Sub1,
Sucla2, Suclg1, Suco, Sulf1, Sumf1, Sumo3, Sun2, Supt16, Supt6, Surf4, Susd6, Suz12, Svil, Syap1, Syde1, Syk, Syncrip, Syne3, Synj1, Synj2, Synrg, Sypl1, Syvn1, Szrd1, Szt2,
Tab2, Tacc1, Tacc2, Tada1, Taf1, Taf2, Taf4, Taf6, Taf9, Taf9b, Tanc1, Tanc2, Tank, Taok1, Taok3, Tapt1, Tardbp, Tasor2, Tatdn1, Tbc1d1, Tbc1d15, Tbc1d23, Tbc1d31, Tbc1d4, Tbc1d5,
Tbc1d8b, Tbc1d9, Tbcc, Tbcel, Tbl1x, Tbl1xr1, Tbpl1, Tbx15, Tbx18, Tbx3, Tcaim, Tcf20, Tcf25, Tcf4, Tcirg1, Tcta, Tdp2, Tdrd7, Tead1, Tenm3, Tent2, Tent4a, Tes, Tet2, Tex261,
Tfrc, Tgds, Tgfb2, Tgfb3, Tgfbr1, Tgoln1, Thap11, Thap2, Thbs1, Thoc1, Thoc2, Thra, Thrap3, Tia1, Tiam1, Timm29, Timp3, Tiparp, Tipin, Tirap, Tjap1, Tlcd3a, Tle3, Tle4, Tle5,
Tlk2, Tln1, Tlnrd1, Tlr13, Tlr4, Tm2d3, Tm4sf1, Tm9sf3, Tm9sf4, Tmbim6, Tmcc1, Tmed5, Tmem101, Tmem106b, Tmem109, Tmem11, Tmem120a, Tmem123, Tmem128, Tmem150a, Tmem161b, Tmem165, Tmem167, Tmem167b, Tmem168,
Tmem170b, Tmem183a, Tmem184c, Tmem259, Tmem263, Tmem33, Tmem37, Tmem38b, Tmem47, Tmem50b, Tmem59, Tmem60, Tmem63b, Tmem64, Tmem65, Tmem70, Tmem87b, Tmem94, Tmem9b, Tmod1, Tmppe, Tmx1, Tmx3, Tmx4, Tnfrsf1b,
Tnfrsf21, Tnfsfm13, Tnip1, Tnks, Tnks2, Tnnt1, Tnnt2, Tnnt3, Tnpo1, Tnpo2, Tnpo3, Tnrc6a, Tnrc6b, Tnrc6c, Tns2, Tns3, Tob1, Tob2, Togaram1, Tomm70a, Top2a, Topors, Tor1aip1, Tor1aip2, Tor3a,
Tox4, Tpcn1, Tpm1, Tpm4, Tpp2, Tpst1, Tpst2, Tpx2, Tram1, Tram2, Trap1, Trappc10, Trappc8, Trib1, Tril, Trim23, Trim25, Trim27, Trim33, Trim35, Trim44, Trim56, Trim72, Trim8, Trio,
Trip10, Trip11, Trip12, Trp53inp1, Trp53inp2, Trp53rkb, Trpc4ap, Trpm7, Trps1, Trrap, Tsc1, Tsc22d2, Tsg101, Tshz1, Tshz3, Tsn, Tspan17, Tspan5, Tsr1, Ttc14, Ttc17, Ttc28, Ttc3, Ttc9, Ttc9c,
Ttf2, Tti1, Ttll11, Ttn, Ttyh2, Tubb6, Tubg1, Tulp4, Tut4, Twf1, Txndc11, Txnip, Txnl4a, U2af1, Uba1, Uba2, Uba3, Uba6, Ubac1, Ubap1, Ubap2, Ubap2l, Ubc, Ube2b, Ube2d1,
Ube2d2a, Ube2d3, Ube2g1, Ube2k, Ube2r2, Ube3a, Ube3c, Ube4a, Ube4b, Ubl3, Ubp1, Ubqln1, Ubr1, Ubr3, Ubr4, Ubr5, Ubxn2b, Ubxn4, Ubxn7, Ugcg, Ugdh, Ugp2, Uhmk1, Uhrf2, Ulk1,
Ulk3, Unc45b, Unc50, Unc5b, Unkl, Upf2, Upf3a, Uqcrc1, Urgcp, Usf3, Uso1, Usp1, Usp19, Usp20, Usp22, Usp24, Usp25, Usp28, Usp31, Usp32, Usp33, Usp34, Usp36, Usp37, Usp38,
Usp40, Usp42, Usp47, Usp48, Usp49, Usp7, Usp8, Usp9x, Utp14b, Utrn, Vac14, Vamp1, Vamp3, Vamp4, Vangl1, Vapa, Vasn, Vav3, Vcam1, Vcan, Vcl, Vcpip1, Vdac1, Vegfa, Vezf1,
Vezt, Vgll3, Vim, Virma, Vkorc1l1, Vldlr, Vps13c, Vps13d, Vps16, Vps18, Vps33a, Vps35, Vps41, Vps4b, Vps54, Vwa8, Wac, Wapl, Wars1, Wars2, Wasf2, Washc4, Washc5, Wasl, Wbp1,
Wbp1l, Wbp4, Wdfy3, Wdfy4, Wdr1, Wdr20, Wdr24, Wdr3, Wdr37, Wdr45b, Wdr6, Wdr7, Wdr75, Wee1, Wipf1, Wls, Wrn, Wtap, Wwc2, Wwp1, Wwp2, Wwtr1, Xiap, Xirp1, Xpnpep1,
Xpo1, Xpo4, Xpo6, Xpo7, Xrn1, Xrn2, Yaf2, Yes1, Yipf3, Yipf5, Ylpm1, Yme1l1, Yod1, Ypel3, Ypel5, Ythdc1, Ythdf2, Ythdf3, Ywhab, Ywhae, Ywhag, Ywhaq, Zbtb10, Zbtb18, Zbtb20,
Zbtb33, Zbtb34, Zbtb37, Zbtb38, Zbtb39, Zbtb4, Zbtb41, Zbtb43, Zbtb44, Zbtb6, Zbtb7a, Zc3h12c, Zc3h13, Zc3h4, Zc3h7a, Zcchc17, Zcchc2, Zcchc24, Zcchc8, Zdhhc1, Zdhhc14, Zdhhc21, Zdhhc3, Zdhhc4, Zdhhc5,
Zdhhc6, Zdhhc8, Zdhhc9, Zeb1, Zeb2, Zer1, Zfand2a, Zfand3, Zfand4, Zfand5, Zfc3h1, Zfhx3, Zfhx4, Zfp106, Zfp110, Zfp148, Zfp207, Zfp219, Zfp236, Zfp24, Zfp275, Zfp280c, Zfp282, Zfp292, Zfp326,
Zfp346, Zfp36, Zfp365, Zfp367, Zfp369, Zfp36l1, Zfp383, Zfp385a, Zfp395, Zfp451, Zfp472, Zfp503, Zfp516, Zfp518a, Zfp532, Zfp568, Zfp579, Zfp62, Zfp622, Zfp638, Zfp644, Zfp652, Zfp654, Zfp655, Zfp710,
Zfp740, Zfp763, Zfp800, Zfp827, Zfp871, Zfp91, Zfr, Zfta, Zfx, Zfyve16, Zfyve21, Zfyve9, Zhx1, Zhx3, Zkscan1, Zmat3, Zmiz2, Zmpste24, Zmym2, Zmynd11, Zmynd8, Znfx1, Znrf2, Zranb1, Zranb2,
Zranb3, Zswim4, Zswim8, Zup1, Zwilch, Zxdb, Zyg11b, Zyx, Zzz3

Targets supported by HITS-CLIP, qCLASH (33):
- Anp32e (acidic nuclear phosphoprotein 32 family member E)
- Arpc2 (actin related protein 2/3 complex, subunit 2)
- Atp2c1 (ATPase, Ca++-sequestering)
- Bcat1 (branched chain aminotransferase 1, cytosolic)
- Cxcr4 (C-X-C motif chemokine receptor 4)
- Dcbld2 (discoidin, CUB and LCCL domain containing 2)
- Dmxl1 (Dmx-like 1)
- Egr1 (early growth response 1)
- Eif4a2 (eukaryotic translation initiation factor 4A2)
- Ext1 (exostosin glycosyltransferase 1)
- Fam120a (family with sequence similarity 120, member A)
- Fbxl5 (F-box and leucine-rich repeat protein 5)
- Hbp1 (high mobility group box transcription factor 1)
- Ipo5 (importin 5)
- Kif13b (kinesin family member 13B)
- Kmt2a (lysine (K)-specific methyltransferase 2A)
- Med15 (mediator complex subunit 15)
- Morc2a (microrchidia 2A)
- Ppp1r15b (protein phosphatase 1, regulatory subunit 15B)
- Rimoc1 (RAB7A interacting MON1-CCZ1 complex subunit 1)
- Setd7 (SET domain containing (lysine methyltransferase) 7)
- Snx27 (sorting nexin family member 27)
- Stx6 (syntaxin 6)
- Stxbp5 (syntaxin binding protein 5 (tomosyn))
- Tepsin (TEPSIN, adaptor related protein complex 4 accessory protein)
- Ttc39b (tetratricopeptide repeat domain 39B)
- Ubn2 (ubinuclein 2)
- Ubr2 (ubiquitin protein ligase E3 component n-recognin 2)
- Vps29 (VPS29 retromer complex component)
- Vps37a (vacuolar protein sorting 37A)
- Wnk1 (WNK lysine deficient protein kinase 1)
- Yy1 (YY1 transcription factor)
- Zfp281 (zinc finger protein 281)

Targets supported by qCLASH (34):
Asf1b, Atg2a, Atpaf1, Btf3l4b, Btla, Cd69, Cdk13, Chka, Eif3c, Eif4a3, H2-Q6, Hpse, Jchain, L3mbtl2, Nvl, Osbp, Pggt1b, Pitpna, Ppa2, Psmb3, Romo1, Rpa2, Rpl23a, Rpl3, Secisbp2,
Sharpin, Snu13, Sp140, Stimate, Tmem39b, Ulk2, Upk3b, Vmn1r221, Ythdc2
